Organism: Homo sapiens
Source: Alliance of Genome Resources disease annotations
Evidence codes: IAGP association of genotype and phenotype; IEA electronic annotation

Associated genes (1):
- ARV1 (ARV1 fatty acid homeostasis modulator): implicated, IAGP | implicated via orthology, IEA based on ARV1 (Sce)

Disease: developmental and epileptic encephalopathy 38
A developmental and epileptic encephalopathy characterized by onset of seizures between 4 and 7 months of age, severely impaired global development, hypotonia with poor head control, and visual inattention that has material basis in homozygous or compound heterozygous mutation in the ARV1 gene on chromosome 1q42.
Identifier: DOID:0080417
Synonyms: DEE38; early infantile epileptic encephalopathy 38; EIEE38; glycosylphosphatidylinositol biosynthesis defect 23; GPIBD23
Parent terms: is a early infantile epileptic encephalopathy; is a autosomal recessive disease; is a developmental and epileptic encephalopathy; is a Glycosylphosphatidylinositol Deficiency
